Organism: Homo sapiens
Source: DSigDB
Evidence: PubChem bioassay activity

Targets (2):
- ATAD5 (ATPase family AAA domain containing 5): Potency 4.4488 uM
- TP53 (tumor protein p53): Potency 7.9433 uM; Potency 10.0 uM

Compound: 5-Methoxyflavone
